InterPro Predicted Protein Domain Annotations
Organism: Homo sapiens
Source: Harmonizome
Protein domains predicted for gene products based on sequence similarity to known domain signatures

MHC class I, alpha chain, C-terminal: HLA-A, HLA-B, HLA-C
WW-domain-binding protein: WBP2, WBP2NL
GPCR, family 2, vasoactive intestinal peptide receptor 2: VIPR2
Submaxillary gland androgen-regulated protein like: OPRPN, SMR3A, SMR3B
Domain of unknown function DUF4650: USPL1
EF-hand domain, type 1: DMD, DRP2, DTNA, DTNB, DYTN, UTRN
Domain of unknown function DUF4195: ZNF280A, ZNF280B, ZNF280C, ZNF280D
Vascular endothelial growth factor, heparin-binding domain: VEGFA
Potassium channel, voltage dependent, KCNQ1: KCNQ1
Cattle cerebrum and skeletal muscle-specific protein 1: UQCC4
PIH1 family: DNAAF2, PIH1D1, PIH1D2, DNAAF6
Surfeit locus 1/Shy1: SURF1
Mediator complex, subunit Med28: MED28
Phosphoribosylglycinamide synthetase, conserved site: GART
Tyrosine-protein kinase, neurotrophic receptor, type 2: NTRK2
Protein of unknown function DUF4559: CXorf38
Uncharacterised protein family UPF0184, eukaryota: BBLN
tRNA intron endonuclease, N-terminal: TSEN2
Syntaphilin: SNPH
Eukaryotic translation initiation factor 3 subunit H: EIF3H
Aspartate/glutamate/uridylate kinase: ALDH18A1, NAGS
Leucine-rich repeat and fibronectin type-III domain-containing protein 5: LRFN5
GOLM1/CASC4 family: GOLM2, GOLM1
Uncharacterised protein family UPF0363: GET4
Mediator complex, subunit Med9: MED9
Superoxide dismutase (Cu/Zn), extracellular: SOD3
F1F0 ATP synthase OSCP/delta subunit, N-terminal domain: ATP5PO
Cobalamin (vitamin B12) biosynthesis CobW-like, C-terminal: ZNG1A, ZNG1B, ZNG1E, ZNG1F
Beta-casein-like: KRTCAP3, TMEM54
Mog1/PsbP, alpha/beta/alpha sandwich: RANGRF
